PMC9710780-pone.0278155.s001.xlsx-Down-reg DEG-L23
Homo sapiens, Enrichr library Rummagene signatures

Study: PMC9710780
Set type: gene sets mined from supplementary tables of open-access papers
Resource: https://rummagene.com/

Labelled down (462):
ABCB9, ABCC8, ABL1, ABR, ACTN4, ADAM17, ADD2, AFAP1, AGBL4, AGO1, AHI1, AKAP7, ALG6, ALG8, ANKMY1, ANKRD24, ANKRD33B, ANKS1A, APBB2, ARHGAP20, ARHGAP22, ARHGAP39, ARID1A, ARMC2, ARSG,
ATF7IP2, ATG14, ATP2B2, ATP8B2, ATR, ATXN1, B3GALNT2, BDH1, BEND6, BICC1, BICD1, BICDL1, BICRAL, BMPER, BORCS5, BRD1, BRINP1, BSN, CABP1, CACNA1A, CACNA1G, CACNG2, CACNG3, CAMSAP1, CARNMT1,
CBR4, CCDC14, CCDC191, CCDC32, CCDC57, CCPG1, CCS, CDC14B, CDC14C, CDH22, CENATAC, CENPP, CEP164, CEP43, CEP68, CES4A, CHKA, CHP1, CIRBP, CLK4, CMC2, CNOT10, CNTNAP5, COG1, COPG2,
COQ4, CPNE4, CRB1, CRY2, CSAD, CSRNP2, CUX1, CUX2, CYTH3, DAB2IP, DAP3, DCAKD, DCBLD2, DCLK1, DDAH1, DDHD1, DDX10, DDX50, DENND5A, DGKH, DGKI, DHRS7B, DLG5, DLGAP2, DLGAP3,
DLGAP4, DNAAF9, DNAH7, DNAJC5G, DNAJC6, DNMT3A, DRC4, EFR3B, ELAPOR1, ELOVL6, EML6, ENTREP2, EPHB1, EPHB2, ERGIC1, ESRRG, ETFA, ETV6, EVA1C, EXOC1, FAM184A, FAM222B, FAM78B, FAM81A, FAT3,
FBLN7, FBXO16, FBXW2, FDPS, FHIP1B, FHL2, FSIP1, FSTL4, GABBR2, GALNT11, GALNT17, GALNT2, GALNT7, GAP43, GARNL3, GATAD2B, GIPC1, GLCE, GMDS, GNB5, GNG7, GNL1, GOLGA1, GOLT1B, GPC1,
GPCPD1, GPI, GPLD1, GPR137C, GRAMD4, GREB1, GRIN2A, GRK4, GSAP, GSE1, GSG1L, HAGHL, HDAC5, HECW2, HLTF, HOMER1, HRH2, HSD17B12, IFT88, IP6K1, IQCK, IQSEC3, JAKMIP1, JCAD, KBTBD12,
KCNB1, KCNH1, KCNH3, KCNH4, KIAA0232, KIAA0825, KIAA1671, KIF5C, KIFBP, KIFC3, KLHL42, KMT5B, LAMB1, LDLRAD4, LIPA, LPCAT3, LRFN2, LUC7L2, LZTS1, MAML3, MAP3K13, MAPK4, MBP, MCF2L, MED14,
MEIS3, MEIS3P1, MEIS3P2, METTL15, METTL15P1, METTL6, MFAP3, MFHAS1, MFN1, MICAL2, MICAL3, MLIP, MOB3B, MPPED1, MPPED2, MRI1, MRPL33, MRRF, MSH3, MTG2, MTR, MYO1D, NAGPA, NASP, NAV2,
NCALD, NCAN, NCK2, NCOA3, NCOR2, NEDD9, NEK10, NEURL1, NF1, NFE2L2, NLN, NMD3, NPHP4, NPTXR, NRBP2, NRCAM, NREP, NRG2, NRN1, NRXN3, NSD1, NSMCE2, NTM, NUAK1, NUMB,
NUP54, OGFR, ORC3, OSBP2, OSBPL10, OSBPL5, OSGEP, PCNX2, PCNX4, PCSK6, PDE10A, PDE4A, PDE4B, PDE7A, PDIA5, PDZRN3, PFKFB3, PGAP2, PGBD5, PHACTR1, PHACTR3, PHC1, PHF20, PHYKPL, PITPNM2,
PKD1, PKNOX2, PLCL2, PLD1, PLEKHA6, PLS3, PLXNA2, PPARGC1B, PPM1H, PPM1L, PPP1R14C, PPP2R2B, PPP2R2C, PPP6R2, PRAG1, PRICKLE1, PRKCA, PRKRIP1, PRMT8, PRPF40B, PSEN1, PTCH2, PTH2R, PTPN3, PTPN9,
PTPRG, PTPRJ, PTPRN2, PTPRS, PUS7, R3HDM2, RAB11FIP4, RAB30, RAB40C, RABEPK, RAI1, RALA, RALGPS1, RANBP10, RASGRF1, RBFOX2, RCAN2, REEP1, REX1BD, RFLNA, RFTN1, RGS12, RGS7, RHEB, RHOBTB2,
RHOT2, RILPL1, RIMBP2, RIMKLA, RIMS1, RINT1, RNF24, RNF34, RNFT2, RPAIN, RPH3A, RPS6KL1, RSPH3, RTN4RL1, RUBCN, SAMD4A, SANBR, SBK1, SCAI, SCARB1, SCFD2, SCLT1, SEC14L5, SEMA4B, SEMA5B,
SETBP1, SFXN5, SGCZ, SH3RF3, SHANK1, SHANK2, SHLD2, SIL1, SIRT5, SLC15A4, SLC1A1, SLC1A2, SLC20A1, SLC22A10, SLC22A25, SLC22A9, SLC24A4, SLC25A29, SLC25A36, SLC25A37, SLC44A5, SLC6A17, SLC75A1, SLC7A6, SMAD3,
SMS, SMURF1, SNTB2, SNX30, SOBP, SOCS5, SPATA2L, SPEG, SPPL2B, SPRED1, SPRED2, SPTSSB, SRGAP3, SRP54, SRRM4, ST3GAL2, ST6GAL1, ST8SIA5, STK40, STX6, SULT1A1, SULT1A2, SULT1A3, SULT1A4, SUSD5,
SVOP, SYNDIG1, SYNPO2, SYT12, SYTL2, TAF1, TAF1L, TAF4B, TAMALIN, TARBP1, TASP1, TDG, TECPR1, TEFM, TESC, TET3, TFCP2, TLE1, TLN2, TMCC1, TMEM132B, TMEM132D, TMEM168, TMEM178B, TMEM266,
TPCN1, TPM3, TRAF3, TRAK1, TRAPPC9, TRIM44, TRIM54, TRIM9, TRMT9B, TRPC1, TRPM3, TTC7A, TTLL11, TUBGCP5, UBAP2, UBE2E1, UCK2, UGGT2, UNC13A, UNC13B, USP4, UST, UVSSA, VGLL4, VOPP1,
VWA5B2, WDR20, WDR27, XYLB, YJU2B, ZFR2, ZFYVE28, ZNF346, ZNF652, ZNRF1, ZSWIM5, ZSWIM6
